Organism: Homo sapiens
Source: miEAA, NPInter mature

microRNAs (26):
- hsa-miR-544a
- hsa-miR-548x-3p
- hsa-miR-203a-3p
- hsa-miR-3074-3p
- hsa-miR-371a-3p
- hsa-miR-361-3p
- hsa-miR-548e-3p
- hsa-miR-3198
- hsa-miR-211-5p
- hsa-miR-548o-3p
- hsa-miR-1323
- hsa-miR-103b
- hsa-miR-545-3p
- hsa-miR-548f-3p
- hsa-miR-204-5p
- hsa-miR-382-3p
- hsa-miR-548a-3p
- hsa-miR-1244
- hsa-miR-548u
- hsa-miR-488-3p
- hsa-miR-4309
- hsa-miR-499a-3p
- hsa-miR-548p
- hsa-miR-374b-3p
- hsa-miR-888-3p
- hsa-miR-31-3p

microRNA set: SHC4
